# vacuole

Organism: Caenorhabditis elegans
Source: Gene Ontology annotations
Aspect: cellular component
Evidence codes: IBA biological aspect of ancestor; IC inferred by curator; IDA direct assay; IEA electronic annotation

A closed structure, found only in eukaryotic cells, that is completely surrounded by unit membrane and contains liquid material. Cells contain one or several vacuoles, that may have different functions from each other. Vacuoles have a diverse array of functions. They can act as a storage organelle for nutrients or waste products, as a degradative compartment, as a cost-effective way of increasing cell size, and as a homeostatic regulator controlling both turgor pressure and pH of the cytosol.

Genes annotated directly (2):
- vps-41 (Vacuolar protein sorting-associated protein 41 homolog): located in, IC PMID:9159129
- pyp-1 (Inorganic pyrophosphatase 1): located in, IDA PMID:17981157

Genes annotated directly: located in, IEA (19):
mfsd-8.2, mfsd-8.4, F58G11.4, mfsd-8.5, W03C9.6, mfsd-8.1, F14D7.6, mrp-2, T28C12.2, cln-3.1, F52F10.2, W01B6.3, ril-2, cln-3.2, spe-39, mrp-1, mfsd-8.3, T28C12.1, C25E10.5

Genes annotated directly: is active in, IBA (20):
- C32B5.13 (Peptidase C1A papain C-terminal domain-containing protein)
- C32B5.7 (Peptidase C1A papain C-terminal domain-containing protein)
- cpl-1 (Cathepsin L-like)
- cpr-8 (Peptidase C1A papain C-terminal domain-containing protein)
- cpz-1 (Cathepsin Z-1)
- cpz-2 (cathepsin X)
- F15D4.4 (Peptidase C1A papain C-terminal domain-containing protein)
- F26E4.3 (putative peptidase C1-like protein F26E4.3)
- K02E7.10 (Peptidase C1A papain C-terminal domain-containing protein)
- K09E4.4 (Alpha-N-acetylglucosaminidase)
- R07E3.1 (Papain family cysteine protease;Pept_C1 domain-containing protein)
- R09F10.1 (Papain family cysteine protease)
- tag-196 (Cathepsin F)
- tag-329 (Cysteine proteinase)
- Y113G7B.15 (Pept_C1 domain-containing protein)
- Y40H7A.10 (Cathepsin L-like proteinase)
- Y51A2D.1 (Pept_C1 domain-containing protein)
- Y51A2D.8 (Cysteine proteinase)
- Y71H2AM.25 (Peptidase C1A papain C-terminal domain-containing protein)
- Y71H2AR.2 (Peptidase C1A papain C-terminal domain-containing protein)

Further genes annotated to more specific terms (199):
aagr-1, aagr-2, aagr-3, adm-2, alfa-1, aman-1, arc-1, arl-8, asah-1, asah-2, asm-1, asm-2, asm-3, asp-1, asp-12, asp-13, asp-14, asp-15, asp-16, asp-17, asp-18, asp-19, asp-2, asp-3, asp-4,
asp-5, asp-6, asp-7, asp-8, asp-9, atg-13, atg-16.1, atg-16.2, atg-5, atg-9, B0348.1, B0348.2, bgal-1, blos-8, blos-9, bus-6, C05E11.3, C08A9.3, C08E8.1, C25E10.4, C29E4.10, C30E1.4, C30F12.3, C33G3.4, C46G7.1,
C49A1.10, catp-6, cdr-1, cdr-4, chup-1, cima-1, cpr-1, cpr-2, cpr-3, cpr-4, cpr-5, cpr-6, cpr-9, ctns-1, cup-16, eak-7, epg-5, epg-8, exc-4, exl-1, F02E9.1, F11G11.5, F13H10.3, F16F9.1, F21F3.6,
F32H5.1, F36G3.3, F49C12.12, flcn-1, gba-1, gba-2, gba-3, gba-4, gldi-4, haf-4, haf-9, hex-1, hmt-1, hpo-27, hrg-1, hrg-4, hrg-5, hrg-6, hrg-7, ilys-3, imp-1, kcmf-1, laat-1, latd-1, lbp-8,
lgg-1, lgg-2, lgg-3, lgmn-1, lipl-1, lipl-2, lipl-3, lipl-4, lipl-5, lmp-1, lmp-2, lmtr-2, lmtr-3, lmtr-5, marc-4, marc-5, mel-26, ncr-1, npp-18, npp-20, nprl-2, nprl-3, nuc-1, pcp-1, pcp-5,
pipp-4P, pkhm-2, ppt-1, R04B3.2, R12C12.6, rab-30, rab-7, raga-1, ragc-1, rbg-2, rnst-2, sam-4, sid-1, skat-1, slc-17.1, slc-36.1, slc-36.2, slc-36.3, slc-36.4, slc-36.5, spe-5, spp-10, sqst-1, sqst-2, sqst-3,
sqst-4, sqst-5, srsx-34, T04B8.5, T07F12.4, T23G11.7, T24H7.9, tbc-12, unc-32, unc-51, vacl-14, vamp-8, vha-10, vha-11, vha-12, vha-13, vha-15, vha-16, vha-17, vha-18, vha-5, vha-6, vha-7, vha-8, vps-11,
vps-15, vps-16, vps-18, vps-33.1, vps-33.2, vps-39, W07B8.4, Y105C5A.24, Y22D7AL.15, Y34B4A.2, Y37D8A.2, Y37D8A.26, Y37D8A.6, Y37D8A.8, Y40H7A.11, Y41C4A.11, Y55D5A.3, Y65B4A.2, Y71F9AL.10, Y87G2A.18, Y87G2A.19, ykt-6, ZC247.1, ZK1073.2

Identifier: GO:0005773
Parent terms: is a intracellular membrane-bounded organelle; part of cytoplasm
Child terms with annotated genes: lytic vacuole (164); vacuolar membrane (120); vacuolar lumen (8); autophagosome (27)
